Organism: Homo sapiens
Source: TransmiR v3, ChIP-seq

Level 1: binding at a predicted promoter (23):
- hsa-mir-12136
- hsa-mir-1296
- hsa-mir-3143
- hsa-mir-3159
- hsa-mir-3183
- hsa-mir-3675
- hsa-mir-3679
- hsa-mir-3927
- hsa-mir-4425
- hsa-mir-4446
- hsa-mir-4507
- hsa-mir-4511
- hsa-mir-4537
- hsa-mir-4538
- hsa-mir-4539
- hsa-mir-4645
- hsa-mir-4774
- hsa-mir-5087
- hsa-mir-5693
- hsa-mir-6077
- hsa-mir-616
- hsa-mir-6847
- hsa-mir-7161

Level 2: binding at a promoter supported by high-throughput data (14):
- hsa-mir-1302-4
- hsa-mir-324
- hsa-mir-3657
- hsa-mir-4485
- hsa-mir-4506
- hsa-mir-4512
- hsa-mir-4655
- hsa-mir-4706
- hsa-mir-5091
- hsa-mir-5695
- hsa-mir-612
- hsa-mir-6886
- hsa-mir-7847
- hsa-mir-937

Transcription factor: ZBED1 (zinc finger BED-type containing 1)
